Gene list: RECOMBINANT FIBROBLAST GROWTH FACTOR 2
Species: Homo sapiens
Database: Harmonizome dataset DGIdb Drug Targets 2026
Link: https://dgidb.org/results?searchType=drug&searchTerms=RECOMBINANT FIBROBLAST GROWTH FACTOR 2
Set type: drug
Association: protein-drug associations by data aggregation and curation
Measurement: association by data aggregation

Genes (12):
EPHB1, IL11, TGFBR3, CXCL2, NR5A1, NOP2, AGTR2, SLC2A1, GRIA4, GRIA3, GRIA1, MAPK14
